Organism: Danio rerio
Source: Gene Ontology annotations
Aspect: biological process
Evidence codes: IEA electronic annotation; IGI genetic interaction; IMP mutant phenotype; ISS sequence or structural similarity

Genes annotated directly (6):
- dnajb6b (DnaJ heat shock protein family (Hsp40) member B6b): acts upstream of or within, IGI with ZFIN:ZDB-GENO-250130-4 PMID:38621658
- mpv17 (mitochondrial inner membrane protein MPV17): acts upstream of or within, IMP PMID:34537814
- sirt7 (sirtuin 7): involved in, IEA
- slc25a1a (solute carrier family 25 member 1a): acts upstream of or within, IMP PMID:23100451
- slc30a9 (solute carrier family 30 member 9): involved in, ISS
- uba5 (ubiquitin-like modifier activating enzyme 5): acts upstream of or within, IMP PMID:38046095

Further genes annotated to more specific terms (17):
- oma1 (OMA1 zinc metallopeptidase)
- mief2 (mitochondrial elongation factor 2)
- mul3 (mitochondrial E3 ubiquitin protein ligase 3)
- micu1 (mitochondrial calcium uptake 1)
- mpv17l (MPV17 mitochondrial membrane protein like)
- mffa (mitochondrial fission factor a)
- pgam5 (PGAM family member 5, serine/threonine protein phosphatase, mitochondrial)
- vat1 (vesicle amine transport 1)
- ssbp1 (single-stranded DNA binding protein 1)
- mief1 (mitochondrial elongation factor 1)
- fam162a (family with sequence similarity 162 member A)
- yme1l1a (YME1-like 1a)
- marchf5l (membrane-associated ring finger (C3HC4) 5, like)
- yme1l1b (YME1-like 1b)
- mffb (mitochondrial fission factor b)
- mllt11 (MLLT11 transcription factor 7 cofactor)
- mtfp1 (mitochondrial fission process 1)

GO term: regulation of mitochondrion organization
Any process that modulates the frequency, rate or extent of a process involved in the formation, arrangement of constituent parts, or disassembly of a mitochondrion.
Identifier: GO:0010821
Synonyms: regulation of mitochondrion organisation
Parent terms: is a regulation of organelle organization
Regulates: regulates mitochondrion organization
Child terms with annotated genes: regulation of mitochondrial fusion (6); regulation of mitochondrial fission (7); regulation of release of cytochrome c from mitochondria (2); regulation of mitochondrial outer membrane permeabilization involved in apoptotic signaling pathway (1); positive regulation of mitochondrial DNA metabolic process (1); regulation of cristae formation (2)
